Organism: Homo sapiens
Source: GTRD 20.06 (part 2 of 9)
Method: at least one ChIP-seq meta-cluster of the factor in the promoter, -1000 to +100 bp from the transcription start site

Bound genes, continued:
AL353732.1, ENSG00000258018, CAPN7, PTPN2, AL022313.3, CYBA, ZZZ3, AC110285.6, HTR5A, ENSG00000259425, PAPSS2, TMEM216, C11orf58, OR7E129P, MCRS1, ANXA9, ENSG00000236107, PCED1A, ACTL6B, MT-TF, NKX6-3, COX7C, ADH1C, DKK1, HFE,
AC093283.1, PSCA, SNORD1C, RBM23, SIRPB3P, ENSG00000225880, AC006116.10, HARBI1, SPTY2D1, NEDD4L, GPX4, NREP-AS1, TTC16, OR52K2, CCKBR, AGBL1-AS1, FAUP4, LLGL2, SPIN4, AC004241.4, LINC02268, FRMPD2, ATXN3, COG3, DDX39B-AS1,
ENSG00000227959, MCM10, ENSG00000267140, HILPDA-AS1, ENSG00000245526, NFATC1, AK9, SNX10, PEX1, POGLUT3, CDK19, SULT1A2, MED15P9, CYP27B1, MGP, AC025437.3, ZNF521, ENSG00000214826, XRN2, FANCA, ACAT1, TMEM147-AS1, BOLA3-DT, AL161421.1, FOXRED1,
RIN1, ADSL, BCS1L, ROCK2, STOML2, RTEL1-TNFRSF6B, NDNF, CCDC88C, PGA3, DNAI7, ITPKB-IT1, MTRF1L, RNA5SP180, ITIH5, MTMR4, LOC105372703, ENSG00000260342, HSD17B3, RTL3, GLTC1, CPEB2, ZSWIM3, ACOXL, AC090970.2, ENSG00000234232,
RPL32P30, MT1A, SELENOH, LINC01990, CXXC5, TNS3, FAM86B3P, ENSG00000255139, FOXN2, CUL9, TMX4, ENSG00000275359, ENTR1, TSSK6, BLM, ERMARD, PDZD8, SNORD59A, ENSG00000280167, ELN-AS1, ABCA2, TM4SF19, EPS8L2, PKD2, SLC2A5,
HGSNAT, ENSG00000274836, NARS1, MYO7B, HNRNPH1, ENSG00000272894, RNU6-293P, MED25, ENSG00000245468, LINC02981, AL137009.1, ENSG00000260357, ENSG00000235501, AC087280.2, RAB37, NOL12, SPAST, ALMS1P1, GAK, RIC3, UBE2J1, PDCD10, CGNL1, ZACN, ZNF839,
KNCN, ERAL1, NFKBID, TNFRSF8, RNU6-1008P, ZMYND10, AC093833.1, NUP153, DHX40, HJV, SYCP2L, CPTP, ENSG00000233547, COL2A1, RECQL4, RPL21P76, AC092611.3, DVL2, B3GALT4, MOGAT3, PLXNC1, CA2, LOC124900473, TMEM120B, KHDC1,
USF2, GTF2A1L, LOC101928087, FAM174A, TBC1D31, EXTL3, ANKRD16, MUSTN1, RAD51AP1, NUDCD2, FAM131B-AS2, RCN3, TSC22D3, ENSG00000163602, B4GAT1, LINC01704, TRPT1, AL121902.1, ZNF620, MIR455, ENSG00000261459, OGG1, TENT5C, ENSG00000265982, ADGRL2,
ETNPPL, IDH1-AS1, GTF2IRD1, PRSS33, HSPB6, ACTN2, MAP2K2, TXLNG, KCNJ10, LOC112267969, ENSG00000200084, MAP7D1, AC092674.1, AC008115.3, SCAMP4, AC108136.1, TMPRSS5, AC135050.5, CSNK1G1, PPP1R3E, AC084018.2, IL17D, SNORD15A, CYREN, LOC105370787,
AC138466.1, AC016586.1, RXRA, PDAP1, LINC01550, TNKS2, NEUROD4, SURF1, HCP5, TRIM33, WEE2-AS1, PPM1M, ATP8A1, PIK3R5, ANXA7, SHQ1, LINC02764, RPS6KA3, CABLES1, ENSG00000231170, ENSG00000279410, GSKIP, NDUFC2, SNORA17A, DYRK4,
XNDC1N, HDIP1, ENSG00000262352, H2BC9, ENSG00000280120, RIOX1, CEP57L1, AL133247.1, IRX4-DT, MICAL2, CPT1C, GJB5, ENSG00000272192, CITED1, SPPL3, NGLY1, TM9SF2, DGKB, ZNF236, FOXO1B, RHNO1, AL137856.1, ENSG00000257839, RAD54B, RNU6-563P,
ENSG00000136315, PEBP1, TBC1D5, HOXB-AS3, ASXL1, GNGT1, ENSG00000231207, ENSG00000283619, MSLN, GSTA1, PTPRG-AS1, SERAC1, DR1, PALD1, RPS5P5, SOX5, ZDHHC4, ZNF486, TREM1, PPP1R26, AC104184.1, CMKLR1, ALKBH5, SMG1P5, AC109479.3,
CRIP1, UBC, NPM3, WDR41, USP34, COG2, AC008164.1, BEND5, HECW1, AZI2, ZNF792, ZMIZ1-AS1, AGT, ENSG00000268266, IL17REL, CHST1, EVA1B, QTGAL, CLPX, ENSG00000270354, ENSG00000244573, FASTKD1, JKAMP, ADAM28, C5orf15,
ENSG00000205464, PGCKA1, OR10G9, LOC124900463, MIR3680-1, NR2C1, ENSG00000228065, AC005154.3, BFAR, MIR3939, CCL8, PHKG1, NIPAL3, RN7SL408P, DLX6, ENSG00000248459, GAPLINC, GLB1, POLD3, ENDOU, THUMPD3-AS1, ACHE, TSKU, BLOC1S5, RUFY1,
PAX8, HPS6, TNS1, AC068985.1, TRIAP1, CTDP1, PSME1, CCL5, ENSG00000263312, ALOXE3, DIRC3, PPM1L, ELAVL1, LOC107984948, HMGCR, RPS4XP12, GAPDHP41, SLC30A6-DT, MRFAP1L1, MAP3K13, LINC01168, C22orf23, LINC00426, AK5, ENSG00000277981,
FMO9P, AC005785.1, ENSG00000254678, TTC28-AS1, ENSG00000268186, SNTB1, WDFY3, MRM3, AGAP2-AS1, ENSG00000277129, ENSG00000257531, MT1E, LOC105370947, AC104506.1, TMEM11, STX6, STRBP, DENND3-AS1, TSR2, ENSG00000258620, LINC03227, ENSG00000224263, FGF22, LINC00896, AC073263.2,
TTBK2, ENSG00000281641, FCF1, AMPH, PCID2, ENSG00000283201, EMC8, STARD5, GBX2, AL355490.2, SERINC1, AP000777.1, DOCK4, RNU5D-1, ENSG00000260742, NOBOX, AP000487.2, ENSG00000275017, MIF, ENSG00000227398, FAM199X, UCP2, CCDC86, EEF1A1, NCAM2,
UTP23, SNORD60, KRTAP10-8, SEC61B, UQCC2, ENSG00000215158, OSGEPL1, PRR5, JPT1, SLC7A2-IT1, AC087257.1, ABHD14A-ACY1, ENSG00000256566, ENSG00000279069, SBNO2, RN7SL380P, KCNIP1, OR2G1P, JSRP1, ENSG00000260007, NEURL1, IFI35, CISD2, RNF145, AC011510.1,
AC116366.1, MBD3L1, H3-3A, TSPAN1, ENSG00000283602, RPL21P2, OSBPL5, RNU6-2, RNU4-9P, DPYD, ENSG00000248121, APOL1, C2CD5, RPRD1A, AC022364.1, LOC102723324, AL356310.1, SH2D6, GTF2IP12, SOD1, ENSG00000278896, NID2, MIR1915HG, RXYLT1, LINC02554,
ENSG00000267696, AASDHPPT, RXYLT1-AS1, THAP3, AC010913.1, ZNF646, ENSG00000260285, KHDRBS1, ICMT-DT, RNU7-140P, RNU6-135P, RN7SL832P, AC073263.1, PXN, SEPTIN10, ENSG00000228807, PDZPH1P, AC005486.1, AC106873.1, GALNS, ERP44, H3C9P, TUBG2, ARLNC1, BRAP,
FARSA-AS1, GIMAP1-GIMAP5, MIR3649, BRD2, NDP, TRIM3, CNBP, LINC01895, AC100778.3, RNY4P7, FOXF1, ENSG00000279340, GMCL1, DPF3, MYEOV, AC008937.1, CTIF, CLIC1, SLC25A28, TJAP1, LOC105370061, ATP6V1E1, MYO1E, SSTR5, TEX15,
SPIDR, RPL14, IL6R, AC103808.1, ENSG00000254762, SCGB2A2, GC, ENSG00000228903, PLD4, AVPI1, MIR181C, FNTA, YIPF1, KLF16, TLN1, RPL36AP48, RUFY3, AP001007.3, ENSG00000261884, HDAC4, LCA5, CCDC186, TPRG1L, PTPRC, CCDC42,
ZNF146, SQLE, SAP30BP, TBC1D22B, SPTA1, EBNA1BP2, FBXO39, AC074032.1, CCN5, USP37, SV2C, KNDC1, AL158835.2, RNA5SP19, ENSG00000268750, SMOC1, ENSG00000268400, AL138895.1, TNNT1, SULT6B1, ENSG00000283321, TFAP2E-AS1, ENSG00000276100, ENSG00000238063, SBSPON,
KMT5C, NUMA1, MIR6790, RPS6KB2, TMEM39B, AC010320.3, ENSG00000257718, MRPL9, DKK2, DCTN6-DT, ENSG00000280607, ENSG00000250356, MTND4P6, SLC24A3, TMEM91, ZNF681, RPL24, KIF5B, ZNF354B, YWHAZ, BTBD3, POSTN, ENSG00000224556, MEX3D, SNHG10,
LINC02914, TENT4B, MACROD1, ADPGK, ZBTB40, NAA15, TFAP2E, ENSG00000258653, FAM222A-AS1, C2CD2L, ZWILCH, ENSG00000226683, RAD9B, PBRM1, U73169.1, G3BP2, LSM14B, RNF139, H1-0, GGA1, TCFL5, TUBB8P1, DCP1B, ENSG00000111671, MIR5702,
KLRC3, SELPLG, AP000769.2, TP53INP1, KBTBD11, AL121845.4, PTER, ZNF597, B3GLCT, TLCD1, CASK, MAPK10-AS1, COL6A1, RABEP1, SMIM15, RPL36P6, IFI30, AC244034.2, ENSG00000226986, FAM178B, DIAPH3, GOLGB1, PFN1, SNORD24, TRAJ18,
AC007950.2, LOC730098, MT1F, SMC3, AL645465.1, ENSG00000230820, ENSG00000224467, ENSG00000279212, COX6CP5, RAB3A, PYCARD-AS1, ENSG00000228322, TCN1, WASHC2C, NXPE4, ENSG00000213118, CFAP36, SERPINB4, LOC105370185, CYB5R1, APPBP2, LAMC2, GPN1, NRAD1, ENSG00000261427,
AL445490.1, CKAP2-DT, RPS20, PCDH10, HPDL, AP2A2, GALM, PODNL1, FNBP4, MT-TR, ENSG00000257599, AL391262.1, NHLRC3, CYLD, MARK2P4, IMPDH1, CGN, CSRP1-AS1, KDM2B, AC091564.6, ENSG00000188185, SPRED1, MIR4520-2, DRAXIN, CIP2A,
SLCO4A1-AS1, DICER1-AS1, TNFRSF4, NSUN4, METTL17, LOC124900229, PTPRJ, BRDT, GGN, SYDE1, AC079305.1, MDH1B, ENSG00000260624, MRTFB, MS4A4A, HPRT1, DYNLT2, RPGRIP1L, CLIP2, DHX57, ORMDL1P1, GPATCH2L, AC123595.2, SSMEM1, NOXO1,
ENSG00000272921, PMFBP1, MORC3, HCAR2, MUC5B, HELQ, AL589765.6, ENSG00000239641, LINC01126, PPM1K, SGTB, CFAP276, RNU4-83P, ENSG00000233797, LMOD1, ENSG00000196433, DOK1, AC106822.1, NIPSNAP3B, ENPP2, BRAT1, ENSG00000245750, VTA1, ENSG00000250299, AC008033.3,
DDX51, EIF4EBP2, ENSG00000230617, CCDC92B, RPS3, CCNT2, CPSF4, ENSG00000248538, ENSG00000229922, GTF2IP1, IGSF11, ENTPD5, RBMS3-AS3, AC024559.1, ASH2L, ENSG00000274985, ENSG00000277496, SELENOI, UBA52, PCGF1, LOC124900227, PTPN1, MTHFD2L, TSPYL2, RNF224,
RAD51AP2, CLUL1, TBL1X, GRID1-AS2, MALL, ENSG00000281010, TOMM5, GLCE, GRIN3B, IL7R, RNY3, KCNK4-CATSPERZ, DYNC2H1, HOXC13, KCTD12, RNU4-2, SAMD4B, IFT172, ENSG00000237126, TNIP3, VPS37A, DBH-AS1, PGK1, CLDN2, MED17,
KRTCAP3, CBX6, ZNF415, RASSF10, CHCHD3, RGR, TMEM161B-DT, SNAI3-AS1, TBX19, OSGEP, BNIP3L, GPR84, POFUT2, ENSG00000253290, ENSG00000251648, SIRPG, ARHGAP11B-DT, LRRC57, LINC02139, ENSG00000278026, MEX3C, RPL35, YJU2, DHRS1, WDR55,
POLR3B, ENSG00000271013, TUBA1B, LENG9, VWA3A, PIM1, MSRB3, TASP1, ENSG00000254610, AL139412.1, MIR4500, ENSG00000234680, LOC101928708, GHR, JOSD1, KIAA1191, CRIM1-DT, PARP10, SSBP3, ARL6IP1, TIA1, LINC00244, LY6S-AS1, QPCT, ETF1,
ENSG00000279840, PRKD1, ENSG00000260233, NBPF1, TMEM43, AL355075.3, SLC19A2, NDE1P2, UCK1, SLC8A3, CROCCP3, ENSG00000248745, GCDH, AP001372.1, AL359636.1, AC009630.2, LINC02288, AC114776.1, H2BC10, IL40, PPP2CA, TMCO6, CSTF3-DT, DGAT2-DT, PFKM,
CAMTA1, SSU72-AS1, CRISPLD2, DMWD, MIR8083, RBSN, NR2F6, KDSR-DT, GPR18, LINC02274, TMEM253, APRT, PBX2, MGRN1, STK17A, ZNF37BP, LINC02068, ENSG00000248101, ENSG00000229291, AP000911.1, AC018445.1, ETHE1, MIR548N, GRIN2A, ZNF33B,
ENSG00000263096, RN7SL369P, ZNF577, CCPG1, RCVRN, AP1S2, MAML3, YWHAQ, ENSG00000248966, LINC01748, AC007991.3, DPY19L2, RN7SL854P, PPIP5K2, ENSG00000251317, SEPSECS, MST1L, PZP, DYNLT5, RNF39, GSAP, RDH10, IFI44L, UBR7, TMSB10,
RPL24P9, ENSG00000239828, ENSG00000226200, ALDH18A1, AC127496.5, VMA21, AL357314.1, AP000942.2, SPRR2D, TBX6, ADRA2A, VHL, NUPR1, TMOD3, AC012368.1, CRK, ILKAP, ENSG00000258568, FMO2, LDB2, CAMK2N1, ZNF518A, BTBD19, AC074237.1, AC021483.1,
ENSG00000248222, ENSG00000257252, AC099508.1, FCGR2A, ARFRP1, HERPUD2, LINC02096, MIDEAS, U62631.1, DNAJC5B, DNAJB5-DT, MIR141, PTK6, ENSG00000279933, SNORA40, AC124861.1, ENSG00000257155, AL354794.1, PAAF1, SPI1, MIR4525, ZFP42, ENSG00000258915, PGAM5, AAMDC,
ENSG00000217495, SLC39A6, RNU6-565P, DNAAF4-CCPG1, HMBOX1, AC034245.1, ENSG00000233578, SPATA1, TACR2, DLL1, CT75, NAB1, OXSM, GALNT3, H3C8, RAB39B, HLA-G, LOC124900450, AL646090.1, SAV1, EPB41L3, ENSG00000230124, MROH1, ENSG00000280254, APRG1,
NKX6-1, ENSG00000271250, IRF2BP2, ENSG00000213178, MIR7973-1, DPEP2, ENSG00000265907, MAML1, AKT1, AL358473.1, AKTIP, NRROS, RNA5SP21, RC3H1-DT, ENSG00000268510, TOMM20, ENSG00000280426, TBC1D4, NENFP3, CEP63, IGSF9, ECH1, RNVU1-27, ENSG00000183674, HIPK2,
PLXND1, AL034374.1, PLEKHM3, INO80E, AC092546.1, ENSG00000252284, ARFIP1, CRLF1, PWWP2A, RNU6-1209P, TEX261, ENSG00000257302, RARB, AC123912.2, MESP2, RPS15A, PPP2R3C, MAN2B2, SEC14L1, SNORC, DPH6, SLC11A2, NUP214, SPOUT1, ENSG00000283064,
LRRTM2, PTGFR, GNG12-AS1, ENSG00000240063, SUMO4, AC093843.1, AC009831.1, ENSG00000230306, RIPOR1, EXO5, HOXD8, ENSG00000258963, AL606468.1, CCSER1, RBBP4, WEE1, RRS1-DT, CD68, ENSG00000275372, ENSG00000268564, MIR6737, LINC01716, BAZ1A, HNRNPU, DECR1,
IGHV5-78, PROM2, CREB3L2, CDIPTOSP, ANKRD36C, NFATC2, CADM2, MIR3153, SYT5, METTL3, ABI3BP, ISLR2-AS1, BTD, UBQLN1-AS1, FBXL15, TMED10, LINC01902, ENSG00000255710, TNRC6C-AS1, FAM86C2P, ENSG00000223825, CTDP1-DT, LINC01102, RPS2P10, UGT1A6,
FAM20A, SLC35G1, MANEAL, ENSG00000219986, AGAP1, AC100791.3, FAM220A, TBX20, AL450468.1, TAX1BP1-AS1, FPR3, AC125603.4, ID2, AKIP1, LINC02321, CACNG6, ENSG00000233980, ZNF442, ALG9, AC079174.1, CPD, SCUBE2, AL162311.3, TTC39C-AS1, ENSG00000260274,
LINC03013, RRP36, LINC02281, FRMD6-AS1, LINC01091, ENSG00000254454, ZNF891, FAM221A, GPR35, HMGN1P23, LCE1B, ABCD3, GJA5, ENSG00000239626, ARMC12, ENSG00000229256, ENSG00000236318, C1orf52, OGFR-AS1, PTGER3, ENSG00000259709, AC067750.1, GPR153, ENSG00000251184, LAMA5-AS1,
LINC00365, MRGPRX3, ENSG00000251682, UBE2Q2P1, RPS27L, JPT2, ADGRB1, PCED1B, ZDHHC24, PNMA2, UBE2T, TMEM203, CHD9, ENSG00000230313, CSPG4P13, ZNF407-AS1, RN7SL471P, TMEM167B, DENND1C, ABCB6, LOC100421527, NAA20, C1orf35, SCUBE1-AS1, ENSG00000282718,
ENSG00000234001, LOC124900430, SOCS4, SBNO1, ENSG00000253819, ENSG00000004866, SRSF3, ADAM10, MTBP, ENSG00000277142, AC123768.2, SLC2A8, EXO1, TM4SF19-AS1, RAP1B, AC009166.1, AC090527.3, SPMAP1, DDB2, ADAR, ATAD1, ENSG00000255439, PDZK1IP1, CLEC6A, UTY,
MIR4729, FBXO25, ZNF845, AC004854.2, TTBK1, TUBG1, DCAF7, MIR3934, ENSG00000251279, BIRC6, MIR4470, FPGT-TNNI3K, HMGN2, NEMF, Z93930.3, AC009118.2, MBP, SIRT5, FAHD1, AKAP7, LINC02851, UBQLN4, POM121, PTPN12, ENSG00000276528,
GBA1, ENSG00000261002, NDST1, CADPS2, MT-RNR1, LINC02610, PCDH7, AP001107.3, SP7, ESAM-AS1, LOC105371200, SDSL, CPSF3, MRPL45, FCGR1CP, LINC02209, CDC42SE2, PIK3R4, TTC39A, ENSG00000259356, SP6, TRIM52, MYO1A, HP1BP3, ARHGEF3,
RHOB, FBXL18, KLHL6-AS1, ERBIN, MIR3124, DHX58, GLI3, ENSG00000267595, LINC03122, MIR4487, OPA3, HEIH, ZNF475, WSCD1, H2AC15, EHD1, ENSG00000282933, ENSG00000267282, EDN1, ENSG00000230140, MIGA2, AL136982.7, SERPINB7, UTP15, MTND1P15,
VAMP3, WDR43, N4BP2L2, MIR548J, AF127936.1, GOLGA6L24, LOC102723690, ANKRD46, FHAD1-AS1, MAPK8IP3, SNORD55, DACT3-AS1, PIP4K2B, ENSG00000270896, LARP4B-DT, GPR157, POLR2H, ENSG00000276771, RELL2, HLA-F-AS1, GPAT4, DMTF1-AS1, BRD9, MMADHC, CDHR3,
AC244453.2, FAM234B, ENSG00000236347, GABRA1, BX284668.6, HTD2, RNU1-140P, MEGF8, HNRNPF, MTCO2P32, TFAM, STRIP2, POM121L2, AC027243.2, MIR203B, H3P25, DAD1, FBH1, ENSG00000252409, IGHM, LINC00869, RNU6-1309P, MIR5197, GPR180, HSD17B6,
NINJ2-AS1, SP140, AL358790.1, RN7SL36P, C4orf33, IKZF5, REEP4, NDUFAF1, ASB13, CCDC14, TWF2, RAB13, RNU6-450P, USP11, THBS1, APP-DT, NDUFB3, USH2A-AS2, ZBED3-AS1, AC003982.1, ENSG00000241641, NDUFC1, PNP, IL31RA, PRR3,
AC021785.1, RPL35P10, ENSG00000240535, AL133268.3, CCDC110, MTND3P1, CGREF1, STK40, ENSG00000264617, BCL2L14, TBILA, PGBD1, CBX8, TM4SF1, RHOC, C20orf96, PCBP1-AS1, ISG15, RNU6-841P, KLF15, PHF19, CNIH1, LINC01907, NUDT18, DIXDC1,
GRHL2-DT, QRICH1, TAFA2, CTNNBIP1, ADCY9, LINC00941, KLF6, WDR19, SBF2, FAM111B, RNA5SP204, SAMD9, SNORD45C, CHRM3, HEXA, ZRSR2, TPCN2, FNBP1, FAM107A, LRCH4, ENSG00000224616, DRC9, SKIC3, ENSG00000265453, NXN,
PPRC1, SLC38A2, MCUR1, MIR6726, COX6C, TEX264, RIOK1, PRXL2B, ENSG00000232238, ATF1, ENSG00000279539, SCAND3, MYADML, ENSG00000230280, AC005920.4, DENND6A-DT, AC004771.3, SPAM1, PPIL3, ENSG00000232909, RPAP3, FIBCD1, GPATCH8, ENSG00000267321, FBXL16,
COL1A2, GFM2, LINC01215, IPCEF1, SLC8A2, ENSG00000228481, AL355076.2, TAF5L, GPR37L1, PLEKHA8P1, IQANK1, POLR3A, LRRC4, ENSG00000283411, BMP7, RPL27A, ENSG00000188223, ENSG00000256948, ADAT3, HPS5, ENSG00000144455, MISFA, LOC107984377, EED, OCIAD2,
ENSG00000262810, PHGDH, FGF13, ENSG00000283590, VN1R38P, B4GALT7, MAPKAP1, CAD, BLNK, MT-ND4L, ENSG00000267191, ZNF529, DIPK1A, TRIM35, ENSG00000116957, ADAMTS14, MYOM3, RPS12, NES, ENSG00000233098, KCTD4, CRCP, C10orf67-AS1, TMEM128, AKNA,
OXA1L, HLA-C, HPS1, CMTR2, AC093512.1, SHROOM2, GTPBP4, PACSIN2, C12orf75, ENSG00000227492, LRRC74B, TLR9, RNA5SP506, ASPHD1, LCN2, GABBR2, MIR320A, ENSG00000271538, MMP23B, RASAL2-AS1, MAGEA4, TGFBR3, C2, ACTL6A, ENSG00000267676,
ENSG00000281620, POLR1HASP, ENSG00000251802, NINL, PSMD13, IGLJ7, TMEM14B-DT, ENSG00000244239, ELOVL1, ENSG00000280217, GPS2, GPRASP3, H2AL3, TEX22, IPO11, FDFT1, HEPACAM2, RNVU1-32, ENSG00000230201, NAA16, ZFP36L2, CHRNE, SYCE2, ATL3, NELFCD,
GPAM, AL118522.1, ENSG00000235316, DGCR2, RN7SKP175, INHA, ENSG00000266304, LOC100422399, FAM162A, RNU6-928P, FHOD3, RPS10P20, ABI2, INIP, FBXO22, SAA2-SAA4, ENSG00000273674, MED12, LOC105370103, RBM47, ZBTB48, ENSG00000228404, SLX4IP, BRWD1, PRR12,
BTK, ENSG00000224344, RSF1, BLTP3A, ROR2, ENSG00000280671, RNU7-25P, SUCLG1, MIR199A2, THG1L, RPS8P1, EFCAB5, FOXK2, LOC124900306, IGLV7-46, PINK1, DLEC1, PRRC2A, RN7SKP239, ENSG00000255254, LINC02800, AL031665.2, PTPRK, TRIM69, LEF1-AS1,
SNORD114-27, VILL, NYAP1, JTBP1, ANKRA2, USP43, CYCS, SLC68A1, RPP38, HEXIM2, ARHGEF25, ENSG00000253784, GHDC, SYNRG, ST8SIA1, MSL2, BAZ2B, FPR1, STAG3L4, ENSG00000249743, DIS3L-AS1, MTUS1-DT, SNX16, BUB3, USP12,
SDF2, NEXN, C11orf86, CLEC4A, GPR68, RAB7A, DYSF, EMX2OS, LOC124901355, MIR3912, HS2ST1, PEPD, CYP1B1-AS1, NBPF19, FERMT3, AL592164.1, LCEP1, MYO10, AL512649.2, MTRES1, IPO9-AS1, GTPBP6, TAF1D, AC105105.1, FSCN1,
NFYB, TOM1L2, RAB2A, MAP3K7CL, ANKRD40CL, CCDC175, MPPE1, PRANCR, ERMAP, ENTREP1, ENSG00000223847, AC093503.2, AC011455.1, PROCA1, AC108516.1, MRPL13, LOC730668, RPS27A, AL590787.1, ENSG00000233203, VBP1, NAA30, SLC7A5, ENSG00000279229, ENSG00000176659,
ENSG00000272523, ENSG00000249319, NUDT17, IQCC, AHRR, CCDC9B, SUCLG2-DT, RPL6, EIF4E, ENSG00000280186, MIR1289-1, AC243585.1, GRHL2, RPS4XP16, ENSG00000278991, SMUG1, CHRD, FRS3, ENSG00000280828, CDC37L1, ENSG00000237831, ULK1, AL162274.1, SNORA48, EFCAB12,
KRT15, ACSM1, LOC124900399, PPFIA3, KMT2B, IQCH, MED26, DCTPP1, ABHD18, LOC124906209, LCE3D, USP36, TMBIM1, SLTM, AMPD3, KIF3A, ZCCHC7, GPATCH2, TRAIP, AL354707.1, AC006157.1, TRAK2, PNRC1-DT, TMEM44, COL25A1,
BAIAP3, ENSG00000269590, MRPS34, EIF3B, C17orf75, LITAF, ENSG00000239926, AC115989.1, UCA1, LINC02537, IFT46, SFXN3, PDXK, RAB39A, GDAP2, LINC02259, LINC01227, TPST1, PRKAR1B-AS1, ZNF736, ITPKC, SCN3B, ZNF776, WDR4, GPR158,
ENSG00000256206, MIR6512, NEURL1B, ATXN7, ENSG00000279306, CZIB-DT, ENSG00000260000, PLCL1, RABL6, GPC1, CELF2, SLC16A2, EXOSC4, SLC38A9, CD300A, AC009686.1, LINC00339, GNA14, DDX39A, RNU4ATAC18P, GIT2, AC243965.2, RBPJL, RPL23AP82, ENSG00000243680,
ENSG00000283312, LRRC2-AS1, EFHC1, RAET1L, MAP9, ENSG00000203706, PIWIL4, DMPK, ENSG00000255145, MGAM2, NUCLEOLIN, RAB33A, IFNAR1, IFI6, POMGNT2, FBXL20, NOX5, ZC2HC1A, SNRPD1, ENSG00000279789, IPO5, ENSG00000249141, COX6B1, ENSG00000237276, LINC00336,
SEC31B, FADS6, ATP6V1G2-DDX39B, ENSG00000251431, M6PR, CARNMT1, NEK2-DT, ZDHHC21, MUC6, CCL4L2, FGF5, FAM219B, AC012560.1, GAD1, USP28, SLMAP, TIMM44, SUGCT, TMCC1, ENSG00000261071, SUDS3, POLR1H, DNAH2, FAM124A, GPBP1L1,
AC027682.4, ENSG00000271587, ENSG00000281855, ZNF890P, CST7, PIK3CG, GFPT1, ZFYVE19, RN7SL346P, ADAMTS7P4, SOS1, ENSG00000261420, AC005332.1, PPP1R21, TMEM14B, LOC105374901, ESRP1, FPGS, MANBAL, ZNF19, SBNO1-AS1, APOO, USP47, SNIP1, AHCYL1,
SENP3, PHOSPHO1, UCK2, ENSG00000270945, MICOS13, RPGR, P2RY12, TUBGCP3, BMP2K-DT, ENSG00000271853, ADAM11, CELF4, ARHGEF39, AC118658.1, HNRNPA3, MIR762HG, ZNF79, LOC100420119, COPS7A, SPCS1, PABPC4, AP002478.2, EDNRA, PRPF31, RPP14,
AC132872.2, CD200, ZNF23, SDHAP3, SERF2, ZNF17, LUM, SLC39A8, POGLUT2, AC104662.2, GLCCI1, CXCL8, TMEM25, MRPL55, DUSP2, DHRS4-AS1, ENSG00000278077, ENSG00000271507, WDR62, ZNF682, BTBD2, TYW3, BLMH, BCL3, SYN2,
CIAO3, TMEM132B, OGFRL1, SMARCD1, C2CD4D, SMIM13, CDKL2, RCHY1, ENSG00000255606, PRPSAP1, FLI1, INO80C, ZNF576, ATG5, CCDC9, CHIC1, GPT, PUS1, DDHD1, RNY4, LPAL2, SCAF11, LINC01797, MCHR1, RPS23,
FBXO10, PDIA4, VMA22, CLPTM1, DMRT2, IL1RAP, ASCC3, SRCAP-AS1, ENSG00000250816, POMT1, MAPK12, HECTD2, HDHD5-AS1, RN7SL499P, ENSG00000261226, TMEM14A, AFMID, CLEC4OP, ENSG00000279042, AL357500.1, ENSG00000282206, ARSA, NALF2, SH3GLB1, RNF4,
COPS3, TTLL1, PDGFC, PTPRO, PODXL, ENSG00000251015, EIF5A, AC051619.7, ENSG00000257407, PTTG1, ENSG00000166848, KCTD9, LMX1B-DT, MIR153-1, USP32P1, ENSG00000281655, LPAR6, FGFR4, WDR45, SLC67A2, INTS7, HDAC11, RNF103-CHMP3, BAG3, ARMCX3,
LSM5, GCAT, ENSG00000280904, IGHV3-7, MUC20, SBF1, NPC1, AP006287.2, ENSG00000228816, TNFRSF10B, RNU6-304P, MFSD6, HEMK2, PTPN23, ARL3, ENSG00000237864, RPL32P7, ENO1, RPL7A, AL133410.1, BRK1, IL6-AS1, CMKLR2, FGF18, DOCK8,
TMEM102, EDC3, LINC02611, ENSG00000248444, C1GALT1C1, AC000372.1, PPP4R3B, SCARF1, MIR5588, PLXDC1, FLJ38576, ITGAE, PLS3, CCDC66, U62317.1, ELOF1, RASGEF1C, HS6ST2, LINC03002, DARS1-AS1, LMO7-AS1, TMC7, BTF3L4, VTI1B, KCNC1,
DNPEP-AS1, CCDC157, ENSG00000238132, ARHGEF19, LPAR5, HSPB8-AS1, ARHGAP45, ENSG00000279004, AC021594.2, SLC1A6, ENTPD1-AS1, PCOLCE-AS1, FAM169BP, LINC01518, ATP13A2, ENSG00000279699, ENSG00000283263, CDH5, ERCC5, NKILA, SYPL1P2, CIART, ZNF654, ENSG00000248235, ENSG00000253445,
MRPL12, PIGM, FGFBP3, LGALS2, CREB3, C9orf47, LRRC61, NCBP2L, AL049569.1, ENSG00000236862, SYNE3-AS1, VGF, GCNT3, DCHS1, AL135818.2, MIR181A2HG, RNU1-8P, DBI, CEBPB, RNU6-323P, ENSG00000253603, ADIPOQ, KRT8P5, MIR4455, RNMT,
POMGNT1, H3C1, CEACAM7, SERINC2, BMPR1A, NPL, KLHL25P1, FAM76B, ENSG00000263809, SPINT4, HDAC2, RNF152, ENSG00000262481, AC069209.1, ICAM4-AS1, R3HDM4, JRKL, SH2B2, RPL31P19, BUB1B, EXOC3L4, P4HA3, TMED6, ACP6, RNU6-1300P,
RBL2, IMPACT, PNRC1, RNA5SP336, LUC7L3, IGF2BP2, ENSG00000229097, TMED9, UBE2D3, SRP19, ATP6V1C1, HMGB3P22, ENSG00000232350, MT-TL2, RFX8, HYLS1, THOP1, STEAP2, AC004870.2, ANKRD1, MCM3, AK3, PUF60, EWSAT1, RASSF2,
HEMK1, AC087741.1, RABEP2, STPG2, IMPDH2, LINC01484, ENSG00000259712, CASP6, RNA5SP45, H2BC26, AL109945.1, ENSG00000225039, AC079598.1, CISD1, MIR5695, BDKRB1, GFPT2, PHLDB2, AIMP2, KLHDC8B, ENSG00000224157, ENSG00000261759, AL162713.1, LOC124900293, RS1,
COPB2, COL11A1, ZNF561-AS1, ORMDL2, CYB561D1, TRIM80P, TRAJ11, RBM14, DHX34, MTFR2, RNU1-75P, LDHD, ENSG00000267986, AC087623.3, GKAP1, USB1, RNU6-899P, MIR4799, ZNF432, GLTPD2, ENSG00000230607, SLC30A6, JAK2, GNAL, MTND5P1,
MCM6, NUTF2, SLC66A3, ENSG00000262222, VPS13A, MRPL51, HYDIN, LPCAT2, ENSG00000254536, LINC01214, DCAF15, HAGLR, TCF25, PCDHAC1, RIMS1, METTL22, TOX, AL162511.1, AC090409.1, TMPRSS7, PPIL6, ENSG00000277466, FAM131B, LAP3, NDEL1,
KHDRBS2, LOC107986277, NUDT7, RASA2-IT1, TSC1, IL17RC, ENSG00000259285, BATF2, MBTPS2, MBD1, AL450992.1, RPL8, FBXO32, ENSG00000175841, NUFIP2, TMEM52, VAMP7, MOSMO, EDNRB, NRF1, ANGPTL5, EPRS1, ZMIZ2, AAGAB, ENSG00000227195,
LNCOG, ENSG00000203395, AP006621.1, NLGN1-AS1, DCTN1, IFITM1, SMG5, CYFIP2, NAT9, CST9, TNFSF14, NDUFS4, LTBP4, NSD1, SURF6, GART, HNRNPA1P49, POLR3GL, LINC03100, AQP9, LOC124903387, ZNF768, PPP1R14B-AS1, RNU5B-4P, UGCG,
ENPP4, AP001412.1, NUP43, CXCL17, IL1A, EVI2A, PLIN3, YAP1, ING2, FZD3, CLOCK, LOXL2, S100A10, MYB, THAP6, ENSG00000231424, ENSG00000258017, NKD2, TSPOAP1, AIF1, STX1A, C16orf54, CEP120, ENSG00000248092, SLC37A3,
ENSG00000271991, AC011815.1, CT83, THAP4, ZNF213, LOC124904048, PCSK6-AS1, ENSG00000260475, GANAB, CFAP97D1, HS6ST1, ENSG00000270982, ENSG00000235944, AEBP1, CHPT1, ISG20, PIR, AHI1, RPL5, RPL23AP27, ENSG00000279149, ENSG00000259374, MRC2, AUH, MIPEP,
AC074194.1, TRBV8-1, ENSG00000279033, AC015813.1, BCL2L11, MIR4710, SNW1, DHDDS, MTMR11, FBRSL1, ENSG00000254233, LOC124900339, SMG9, MUTYH, PDK1, LOC285804, PMS2CL, RMI2, AC004870.4, PPAT, PCSK7, DGKD, GOT2, HECW2, RNF207,
ENSG00000204860, COMP, SYTL4, DHX16, ZFX-AS1, MIP, MAP2, EML1, AMPD2, ITGB1, CD163, ENSG00000243514, ISM2, ARID2, DUSP5, CREBL2, PDS5A, DENND5B-AS1, LINC01353, EPC1-AS1, LIMD1, RNA5SP507, CDC25C, SPIB, RNU6-1322P,
AP000240.1, RHOH, FAM9B, GPR27, MPHOSPH9, IKBIP, ENSG00000278477, UXT-AS1, BCL7A, ENSG00000267334, AC109347.2, H2AZ1, POLR1C, ACOD1, LINC02762, IGHVII-44-2, FAM86JP, DECR2, SPNS3, AC004223.2, RNU6-1231P, ENSG00000275693, AC137735.1, ENSG00000259409, RNU6-1306P,
ALDH1A2, AC019254.1, DNAJC16, RNF7, PRR29-AS1, GHITM, ENSG00000280311, RNU6-411P, ENSG00000273018, ENSG00000254779, MAGI1, ANKRD13A, TRABD-AS1, CPSF7, VPS26B, G2E3, LACTB2-AS1, ENSG00000214646, UNC79, CAMK2B, AC087190.2, ZNF398, AC018521.2, AC090617.1, PLPBP,
STMN1, TJP3, RNF114, CCDC50, ENSG00000278861, AC004231.3, RNFT1-DT, TRD-AS1, CFAP161, ENSG00000244541, NFATC2IP, ENSG00000242142, ENSG00000231304, TCF7, ENPP5, PAK2, PSMB10, FH, NEGR1, PLEKHB2, MTR, ENSG00000266086, ATPAF1, ENSG00000268614, CTTN,
AC087388.1, TCF4-AS1, STXBP5, DNAI1, AC010969.2, ZIC1, SCOC, MCOLN1, LOC124903422, AC092800.1, LPIN1, PPIG, LAMC1, ENSG00000233720, CEP135, PAOX, SLC9A9, UBE2D4, SRP9, CTPS2, WDR12, BBS2, ERVE-5, AL022315.1, DPH6-DT,
LOC100996437, ENSG00000256937, AC098934.4, BRSK2, CDC26, RP1L1, FAM204A, AL138995.1, RINL, AC011773.1, RAB43, RHPN1, MRPL27, AL513523.4, ENSG00000277013, ABALON, TFDP2, H2AC11, SLC30A9, KCTD1, GRK3-AS1, ENSG00000251229, RNF26, OVOL2, ACSF2,
ZNF28, ABCA13, NSDHL, OR2T4, ENSG00000267179, ENSG00000276087, ENSG00000228709, CACNB4, IL13RA1, EEF1DP5, ENSG00000257379, NDOR1, FCGR1BP, GTF2H1, ENSG00000277188, CYB561, APOBEC3D, AL133396.2, LOC105371773, ENSG00000267432, BBS4, ZNF282, AC006058.3, LINC00473, DNAJC28,
CHUK, MFAP4, ARHGAP27, MAGOHB, ZNF440, ANAPC15, EEF1GP4, PDE7A, SLC25A45, PIK3R5-DT, AC093152.1, RPS27P1, DDR1, ARHGAP6, RIPK3, PFKFB4, ENSG00000242267, AC105914.2, RETREG3, SHE, JARID2, PIK3CD-AS2, LILRA1, ENSG00000198106, LOC105371083,
INO80D, ETFA, ENSG00000232879, TFAP2A, LZTS1, SLC31A1, UBAP1L, ENSG00000260455, CAP2, CENPBD1P, BRD8, AC011352.3, ZNF124, ZDHHC8, AP4B1, RNF227, TTYH2, ENSG00000218672, FAM193A, RN7SL2, PTPN11, DHTKD1, NPW, DNAH3, PRP4K,
ZNF767P, LAT2, RCC2, ENSG00000279022, EZR-AS1, SUGT1, C19orf81, FAM174C, USHBP1, ENSG00000231441, LOXL3, NQO2, DUOX1, CCDC180, ZNF557, PLAGL1, ENSG00000226580, AL162171.1, PPOX, SNORA40C, COL6A3, AC010271.2, MIER2, LOC124904795, SNX25,
NEIL1, TELO2, CREB1, SLC27A6, GOLT1A, PNISR, ESPNL, C4orf36, KDM1A, CTBP2, RPL31P24, AC114730.1, RGL2, MSH2, DPY19L1, AC026191.1, GUSBP1, ANAPC2, AC022706.1, COX7A2, KCNJ8, AP001107.4, ENSG00000227702, AP003170.3, AC243585.2

Factor: STAT3 (signal transducer and activator of transcription 3)
